Organism: Homo sapiens
Source: miEAA, miRPathDB GO Cellular component mature

microRNAs (8):
hsa-miR-152-3p, hsa-miR-548ad-3p, hsa-miR-6796-5p, hsa-miR-615-3p, hsa-miR-148a-3p, hsa-miR-6759-5p, hsa-miR-4425, hsa-miR-610

microRNA set: COPII-coated ER to Golgi transport vesicle
